Organism: Mus musculus
Source: Enrichr library miRTarBase 2017
Set type: experimentally supported targets of a microRNA
Resource: http://mirtarbase.mbc.nctu.edu.tw/

Genes (49):
Ak1 Amer1 Bdnf Camk4 Ccne2 Cd300a Cdk13 Celsr3 Cep170b Csf1 Dpy19l1 Egfr Eno2 Fam227a Gskip Hoxb3 Il18r1 Il21r Ing1 Inhba Ints12 Irf4 Lpar3 Mdm2 Mtdh
Nfatc3 Oga Pgr Pigh Ptrhd1 Reep4 Rrad Serpine1 Six4 Slc16a1 Smad1 Snai1 Strip1 Tbc1d5 Timp3 Tnrc6a Tnrc6b Tomm70a Twf1 Wdr44 Wdr89 Zfp711 ZNF25 ZNF446

Set: mmu-miR-30a-5p
